Pathway: Nizatidine Action Pathway
Species: Rattus norvegicus
Database: SMPDB, Enrichment Map gene sets
Identifier: SMP0000233
Note: members projected from human orthologs

Genes (9):
- Gast (gastrin)
- Clic2 (CLIC family member 2)
- Chrm3 (cholinergic receptor, muscarinic 3)
- Atp4a (ATPase H+/K+ transporting subunit alpha)
- Sstr4 (somatostatin receptor 4)
- Atp4b (ATPase H+/K+ transporting subunit beta)
- Cckbr (cholecystokinin B receptor)
- Sst (somatostatin)
- Ca1 (carbonic anhydrase 1)
